PAK2 (p21 (RAC1) activated kinase 2)
Homo sapiens, KEA3, PTMsigDB library

Content: substrates from PTMsigDB

Substrates (13):
H4C1, CASP7, PREX2, MAPK6, JUN, SMAD2, PXN, CALD1, PAK2, ABL1, HACE1, EIF4G1, NF2
